InterPro Predicted Protein Domain Annotations
Organism: Homo sapiens
Source: Harmonizome
Protein domains predicted for gene products based on sequence similarity to known domain signatures

NOB1 (Nin one binding (NOB1) Zn-ribbon-like)
PPAT (Amidophosphoribosyl transferase)
UGP2 (UTP--glucose-1-phosphate uridylyltransferase)
SLC34A1 (Sodium-dependent phosphate transport protein 2A)
KDM5A, KDM5B, KDM5C, KDM5D (Lysine-specific demethylase-like domain)
AMD1 (S-adenosylmethionine decarboxylase, conserved site)
WFDC3 (WAP four-disulfide core domain protein 3)
GALE (UDP-glucose 4-epimerase C-terminal domain)
NSF, PEX1, AFG2A, VCP (Aspartate decarboxylase-like domain)
METTL17 (Ribosomal protein Rsm22, bacterial-type)
LCA5, LCA5L (Lebercilin-like)
GABRA4 (Gamma-aminobutyric-acid A receptor, alpha 4 subunit)
NRF1 (Nuclear respiratory factor 1, NLS/DNA-binding, dimerisation domain)
POLR2B, POLR3B (RNA polymerase Rpb2, domain 4)
FBL (Fibrillarin, conserved site)
DNAI7 (Cancer susceptibility candidate protein 1)
EXOSC2, EXOSC3 (Exosome complex RNA-binding protein 1/RRP40/RRP4)
SMIM19 (Small integral membrane protein 19)
TIMELESS (Timeless C-terminal)
CD47 (Leukocyte surface antigen CD47)
NUP155 (Nucleoporin, Nup155-like)
ACSS1, ACSS2 (Acetate-CoA ligase)
SLC34A2 (Sodium-dependent phosphate transport protein 2B)
PAX2, PAX5, PAX8 (Paired-box protein 2 C-terminal)
COMP, THBS1, THBS2, THBS3, THBS4 (Thrombospondin, type 3 repeat)
PNPO (Pyridoxamine 5'-phosphate oxidase-like, FMN-binding domain)
PDE6D, UNC119, UNC119B (GMP phosphodiesterase, delta subunit)
GSTA1, GSTA2, GSTA3, GSTA4, GSTA5 (Glutathione S-transferase, alpha class)
PYGB, PYGL, PYGM (Glycosyl transferase, family 35)
HRC (Histidine-rich calcium-binding)
